Organism: Homo sapiens
Source: miEAA, GO Annotations indirect mature

microRNAs (60):
- hsa-miR-1-3p
- hsa-miR-103a-3p
- hsa-miR-107
- hsa-miR-1249-3p
- hsa-miR-125b-5p
- hsa-miR-1324
- hsa-miR-133a-5p
- hsa-miR-138-5p
- hsa-miR-144-5p
- hsa-miR-149-5p
- hsa-miR-151a-3p
- hsa-miR-15a-5p
- hsa-miR-15b-5p
- hsa-miR-16-1-3p
- hsa-miR-16-5p
- hsa-miR-185-5p
- hsa-miR-1910-3p
- hsa-miR-192-5p
- hsa-miR-195-5p
- hsa-miR-200b-3p
- hsa-miR-21-5p
- hsa-miR-215-5p
- hsa-miR-218-5p
- hsa-miR-25-5p
- hsa-miR-2682-5p
- hsa-miR-26a-5p
- hsa-miR-26b-5p
- hsa-miR-30b-5p
- hsa-miR-30c-2-3p
- hsa-miR-3166
- hsa-miR-342-5p
- hsa-miR-34b-5p
- hsa-miR-383-3p
- hsa-miR-424-5p
- hsa-miR-4299
- hsa-miR-4423-3p
- hsa-miR-4477a
- hsa-miR-449c-5p
- hsa-miR-4524a-5p
- hsa-miR-4524b-5p
- hsa-miR-4694-3p
- hsa-miR-4728-3p
- hsa-miR-497-5p
- hsa-miR-503-5p
- hsa-miR-5191
- hsa-miR-520d-5p
- hsa-miR-524-5p
- hsa-miR-6131
- hsa-miR-646
- hsa-miR-6511a-5p
- hsa-miR-6808-5p
- hsa-miR-6838-5p
- hsa-miR-6893-5p
- hsa-miR-7-5p
- hsa-miR-8062
- hsa-miR-8084
- hsa-miR-892b
- hsa-miR-92a-3p
- hsa-miR-92b-3p
- hsa-miR-940

microRNA set: positive regulation of mesenchymal stem cell proliferation (GO:1902462)
